GO0003417 growth plate cartilage development
Mus musculus, miEAA, miRWalk GO mature

microRNAs (1):
- mmu-let-7b-5p
